Organism: Homo sapiens
Source: Harmonizome dataset HuGE Navigator Gene-Phenotype Associations
Set type: phenotype
Association: gene-phenotype associations by automated GWAS curation
Measurement: genetic association by text-mining

Genes (7):
CFTR HLA-DQB1 HLA-DRB1 MBL2 TLR2 TLR4 TLR9

Set: Aspergillosis, Allergic Bronchopulmonary
